Hereditary atrial tachyarrhythmia-infra-Hisian cardiac conduction disease
Homo sapiens, Orphanet rare diseases and associated genes

A rare genetic cardiac disease characterized by variably expressed atrial tachyarrhythmia (such as atrial flutter, paroxysmal or chronic atrial fibrillation, ectopic atrial tachycardia, or multifocal atrial tachycardia), infra-Hisian conduction system disease, and vulnerability to dilated cardiomyopathy. Age of onset ranges between childhood and adulthood.

Identifier: ORPHA:436242
Parent terms: is a Genetic cardiac rhythm disease

Associated genes (1):
- TNNI3K (TNNI3 interacting kinase): disease-causing germline mutation(s), PMID:24925317
